GO term: constitutive heterochromatin formation
Species: Bos taurus
Database: Gene Ontology annotations
Description: The compaction of chromatin into heterochromatin, a conformation that is refractory to transcription and in that involves the methylation of histone H3K9. Constitutive heterochromatin cannot be converted back to euchromatin, the transcriptionally-active conformation.
Identifier: GO:0140719
Synonyms: constitutive heterochromatin assembly
Parent terms: is a heterochromatin formation
Child terms with annotated genes: DNA methylation-dependent constitutive heterochromatin formation (19); pericentric heterochromatin formation (6); subtelomeric heterochromatin formation (6); transposable element silencing by heterochromatin formation (15)
Aspect: biological process
Evidence codes: IEA electronic annotation; ISS sequence or structural similarity

Genes annotated directly (3):
- MORC2 (MORC family CW-type zinc finger 2): involved in, IEA
- TASOR (transcription activation suppressor): involved in, IEA
- ZNF512 (zinc finger protein 512): involved in, ISS

Further genes annotated to more specific terms (32):
ATF7IP, ATRX, C18H19orf84, CENPV, DAXX, DDX4, DNMT3A, DNMT3L, FKBP6, G2E3, G3N223, HAT1, HDAC1, HELLS, MBD2, PIWIL1, PIWIL2, PPM1D, RIF1, SETDB1, SIRT1, SIRT6, SMARCA5, SMYD5, SPOCD1,
SUV39H1, SUV39H2, SUZ12, TDRD5, TDRD9, TNRC18, TRIM28
